# melanoma, cutaneous malignant, susceptibility to, 2

Organism: Homo sapiens
Source: GenCC gene-disease validity submissions

Genes (1):
- CDKN2A (cyclin dependent kinase inhibitor 2A): definitive (autosomal dominant, G2P) PMID:7624155 PMID:7666917

Identifier: MONDO:0007964
